ATAZANAVIR
Homo sapiens, DGIdb

Targets (8):
- CYP3A4 (cytochrome P450 family 3 subfamily A member 4): PharmGKB
- ERVW-4 (endogenous retrovirus group W member 4): inhibitor; ChEMBL
- G6PD (glucose-6-phosphate dehydrogenase): PharmGKB
- SORCS2 (sortilin related VPS10 domain containing receptor 2): PharmGKB
- UGT1A7 (UDP glucuronosyltransferase family 1 member A7): PharmGKB
- ABCC2 (ATP binding cassette subfamily C member 2): PharmGKB
- UGT1A3 (UDP glucuronosyltransferase family 1 member A3): PharmGKB
- ABCB1 (ATP binding cassette subfamily B member 1): NCI
